Organism: Mus musculus
Source: Mouse Genome Informatics, Mammalian Phenotype annotations of single-gene genotypes

Genes whose perturbation gives this phenotype (24):
- Mpi (mannose phosphate isomerase): Mpi<Gt(OST90588)Lex>/Mpi<Gt(OST90588)Lex> PMID:16339137
- Dph3 (diphthamine biosynthesis 3): Dph3<tm1Lepp>/Dph3<tm1Lepp> PMID:16648478
- Mbd4 (methyl-CpG binding domain protein 4): Mbd4/Ift122<tm1Abc>/Mbd4/Ift122<tm1Abc> PMID:19000668
- Bmp8b (bone morphogenetic protein 8b): Bmp8b<tm1Blh>/Bmp8b<tm1Blh> PMID:10894154
- Wdr35 (WD repeat domain 35): Wdr35<yeti>/Wdr35<yeti> PMID:21473986
- Chd7 (chromodomain helicase DNA binding protein 7): Chd7<Gt(S20-7E1)Sor>/Chd7<Gt(S20-7E1)Sor> PMID:17334657; Chd7<Gt(S20-7E1)Sor>/Chd7<+> PMID:17334657
- Lmo2 (LIM domain only 2): Lmo2<tm1Thr>/Lmo2<tm1Thr> PMID:8033210
- Tcof1 (treacle ribosome biogenesis factor 1): Tcof1<tm1Mjd>/Tcof1<+> PMID:10888597
- Ilk (integrin linked kinase): Ilk<tm10.1Ref>/Ilk<tm10.1Ref> PMID:23658024
- Ift122 (intraflagellar transport 122): Mbd4/Ift122<tm1Abc>/Mbd4/Ift122<tm1Abc> PMID:19000668
- Numb (NUMB endocytic adaptor protein): Numb<tm1.1Zili>/Numb<tm1.1Zili> PMID:11412999
- Pgp (phosphoglycolate phosphatase): Pgp<tm1.2Ango>/Pgp<tm1.2Ango> PMID:27731369
- Ift38 (intraflagellar transport 38): Cluap1<tm1.2Hmd>/Cluap1<tm1.2Hmd> PMID:23742838
- Scrib (scribbled planar cell polarity): Scrib<Crc>/Scrib<Crc> PMID:10862153; Scrib<Crc>/Scrib<Crc> PMID:12112872
- Rapgef2 (Rap guanine nucleotide exchange factor (GEF) 2): Rapgef2<tm1.1Tkat>/Rapgef2<tm1.1Tkat> PMID:17826737
- Arnt (aryl hydrocarbon receptor nuclear translocator): Arnt<tm1Oha>/Arnt<tm1Oha> PMID:9398442
- Smg1 (SMG1 nonsense mediated mRNA decay associated PI3K related kinase): Smg1<Gt(RRT449)Byg>/Smg1<Gt(RRT449)Byg> PMID:20566848
- Wasl (WASP like actin nucleation promoting factor): Wasl<tm1Sbs>/Wasl<tm1Sbs> PMID:11584271
- Ift57 (intraflagellar transport 57): Ift57<tm1Dwni>/Ift57<tm1Dwni> PMID:17027958; Ift57<tm2Dwni>/Ift57<tm2Dwni> PMID:17027958
- l4Jus28: l4Jus28/l4Jus28 PMID:19267930
- Mirc5: Mirc5<tm1Jae>/Mirc5<tm1Jae> PMID:21844366
- Tmem70 (transmembrane protein 70): Tmem70<tm1a(KOMP)Wtsi>/Tmem70<tm1a(KOMP)Wtsi> PMID:28173120
- Rev3l (REV3 like, DNA directed polymerase zeta catalytic subunit): Rev3l<tm1Rwd>/Rev3l<tm1Rwd> PMID:11050392
- Mesp1 (mesoderm posterior 1): Mesp1<tm3Ysa>/Mesp1<tm3Ysa> PMID:9739106

Phenotype: delayed embryo turning
completion of axial rotation occurs later than in controls but is eventually completed
Identifier: MP:0004188
Parent terms: is a abnormal embryo turning
